Disease: Isolated ectopia lentis
Species: Homo sapiens
Database: Orphanet rare diseases and associated genes
Description: Isolated ectopia lentis (IEL) is a rare, clinically variable, eye disorder characterized by dislocation of the lens, often causing significant reduction in visual acuity.
Identifier: ORPHA:1885
Parent terms: is a Lens position anomaly; is a Lens position anomaly of genetic origin; is a Marfan syndrome and Marfan-related disorders

Associated genes (2):
- ADAMTSL4 (ADAMTS like 4): disease-causing germline mutation(s)
- FBN1 (fibrillin 1): disease-causing germline mutation(s)
